# PMC10289641-medi-102-e34034-s001.pdf-1-PAX8 PAX8

Organism: Homo sapiens
Source: Enrichr library Rummagene transcription factors
Set type: gene sets mined from supplementary tables of open-access papers
Resource: https://rummagene.com/

Genes (13):
- PBRM1 (polybromo 1)
- PBX1 (PBX homeobox 1)
- PCDH9 (protocadherin 9)
- PDCD1 (programmed cell death 1)
- PDGFRA (platelet derived growth factor receptor alpha)
- PDGFRB (platelet derived growth factor receptor beta)
- PDK1 (pyruvate dehydrogenase kinase 1)
- PGR (progesterone receptor)
- PHF6 (PHD finger protein 6)
- PHOX2B (paired like homeobox 2B)
- PIK3CA (phosphatidylinositol-4,5-bisphosphate 3-kinase catalytic subunit alpha)
- PIK3CB (phosphatidylinositol-4,5-bisphosphate 3-kinase catalytic subunit beta)
- PIK3CG (phosphatidylinositol-4,5-bisphosphate 3-kinase catalytic subunit gamma)

Study: PMC10289641
